Organism: Homo sapiens
Source: Harmonizome dataset COMPARTMENTS Curated Protein Localization Evidence Scores
Set type: cellular component
Association: protein-cellular component associations by integrating evidence from manual literature curation
Measurement: association by literature curation

Genes (8):
- SNRPD3 (small nuclear ribonucleoprotein D3 polypeptide)
- SNRPN (small nuclear ribonucleoprotein polypeptide N)
- SNRPB (small nuclear ribonucleoprotein polypeptides B and B1)
- SNRPF (small nuclear ribonucleoprotein polypeptide F)
- SNRPG (small nuclear ribonucleoprotein polypeptide G)
- SNRPE (small nuclear ribonucleoprotein polypeptide E)
- LSM10 (LSM10, U7 small nuclear RNA associated)
- LSM11 (LSM11, U7 small nuclear RNA associated)

Set: u7 snrnp
A ribonucleoprotein complex that contains the U7 snRNA and is required for the 3'-end processing of replication-dependent histone pre-mRNAs. (Gene Ontology, GO_0005683)
